# IRF9 (interferon regulatory factor 9)

Organism: Homo sapiens
Source: ChEA3 tissue library, lung
Content: genes co-expressed with the factor in samples of this tissue

Co-expressed genes (300):
PARP9, PTPN6, OAS2, HCLS1, CASP1, UBA7, LAPTM5, RIPK3, PARVG, IFITM1, BTN3A3, ARHGAP30, PSMB10, DAZAP2, HLA-DMA, STING1, GLIPR2, TNFRSF14, PARP10, IFI44, HLA-E, SH2D3C, CD52, GIMAP5, BTN3A1,
UBE2L6, BST2, IFI35, CD53, GIMAP4, TMEM273, CELF2, DHX58, APOL3, RPS6KA1, GBP2, CCDC69, LCP2, RP11-693N9.2, GMFG, HLA-DPB1, CYTH4, ADA2, PTK2B, IL16, LCP1, GBP1, PARP12, SAMD9L, CD37,
LSP1, PPM1M, TRIM21, ARHGEF6, TAP1, DENND2D, PHF11, ITGAL, SLA, SHFL, GAB3, MYD88, USP4, GIMAP7, SASH3, CD74, ITGB2, IRF2, NCKAP1L, CDC42, NLRC5, GIMAP6, JAML, FBXL5, PSMB8,
TMC6, GBP3, SPATA13, IRF1, DGLUCY, STOM, ARHGAP45, ABI3, TBC1D10C, HLA-DPA1, APBB1IP, HLA-DMB, SERPING1, ACP5, TXNIP, TANK, ITM2B, TMBIM4, SP100, IFI16, MYO1F, SARAF, LPAR6, DOCK8, TMEM35B,
MYO1G, B2M, LMBRD1, ARHGAP25, FCGRT, MOB3A, TRAF3IP3, IL10RA, ARHGEF3, RCSD1, ALOX5AP, DOCK2, CCR5, PTPRC, ARHGAP9, GSDMD, TAPBP, CTSS, GIMAP1, CCR1, ARL6IP5, RASAL3, CISH, HLA-DRA, ARHGDIB,
TYMP, DENND1C, VAMP8, CAPG, SNX20, ADGRE5, RAC2, JAK3, RAB27A, TIPE2, RSRP1, EVI2A, LY75, FCGR3A, SP110, HLA-DRB1, PIK3R5, OSTF1, CORO1A, STAT5A, RBL2, UCP2, IL32, GBP5, HLA-C,
HLA-B, SAMHD1, TMEM50B, IKZF1, SELPLG, TMC8, CD84, RNASET2, EVI2B, STK17B, DEF6, RASSF1, SLAMF7, VSIR, RNF149, IL10RB, GPR34, RALGDS, PTPN7, SUSD6, KCNAB2, MX1, ENPP4, INPP5D, SHISA5,
PSME1, PLSCR1, GLUL, NCF4, AIF1, FLI1, CYTH1, PLAAT4, OASL, PTPN22, ABI1, MAP4K1, HLA-A, TRPV2, ARPC2, C1orf162, FGD3, HERC6, LDLRAD4, LPXN, THEMIS2, APOBEC3G, DPEP2, CLK1, IFI30,
IRF7, BTN3A2, CD4, IFIH1, TAPBPL, RASGEF1B, PSTPIP1, S100A4, GIMAP2, ELMO1, RTP4, CMPK2, ARAP2, FGR, EPSTI1, ITGB7, CLEC2D, GSTK1, RNASE6, ENTPD1, C1QA, SCPEP1, SCAMP2, ITM2A, PNRC2,
SP140, TINF2, IFI6, CALCOCO2, ZAP70, ST6GALNAC6, CD2, SAT1, PIK3CG, RP11-16E23.4, GNGT2, CD27, TMEM59, CD82, CRIP1, MBP, LCK, PLEKHO2, CALCOCO1, PTPRCAP, ACSL5, HLA-F, CD300LF, RASSF4, CALHM2,
AC013264.1, EVL, TRBC2, C1QC, HCST, SAMSN1, TRAC, CMKLR1, CD14, ANKRD44, IFNGR1, MAT2B, TIGIT, RHOA, C3AR1, SCP2, RASSF5, TRIM22, RNF13, PHYKPL, SEPTIN1, SPN, LY86, FBXO6, GIMAP8,
NECAP2, MKNK1, DPYD, CTSO, CNDP2, NHLRC3, HSD17B11, S1PR1, FYB1, MS4A7, MGAT4A, MIER1, IFIT3, PARP8, CD48, ST6GAL1, ADPRH, HLA-DOA, IL2RG, ERAP1, HLA-DQB1, BTG2, ACAP1, VAMP5, WIPF1
